mannokinase activity
Escherichia coli K-12, Gene Ontology annotations

Catalysis of the reaction: ATP + D-mannose = ADP + D-mannose 6-phosphate.

Identifier: GO:0019158
Parent terms: is a hexokinase activity
Aspect: molecular function
Evidence codes: IDA direct assay

Genes annotated directly (1):
- mak (fructokinase): enables, IDA PMID:4557975
